# HOXC4 (homeobox C4)

Organism: Homo sapiens
Source: ChEA3 tissue library, all tissues
Content: genes co-expressed with the factor in samples of this tissue

Co-expressed genes (300):
ZNF3, HOXC6, HOXA4, HOXB8, AC009336.19, TBX1, HOXB9, ZNF703, HOXB5, HOXD13, CDKN2A, INO80E, FOXC1, HOXB6, HMX1, SMCO2, HOXA5, MAZ, HOXC9, HOXC5, HOXC11, HOXC10, ZNF598, IRS4, NAA10,
ISL2, HOXD10, HNRNPUL1, RP6-24A23.6, MNX1, SF3A2, HOXD3, HOXD11, SENP3, HOXD4, KHSRP, UBE2M, RAC3, HOXB3, CDT1, SAMD11, SRM, MTA1, CDK16, HOXD9, ZMYND19, RNF40, HOXC13, U2AF2, UBE2S,
NME2, CHCHD10, AC005363.9, STUB1, H2AX, CSNK1E, TRIP6, PRRC2A, ZNF503, AKT1S1, ZNF768, PRPF19, FBXL19, EEF2, RPS2, ALYREF, SLC5A7, PES1, ZNF282, STRN4, HOXC8, FKBP4, KDM5C, MYBL2, CARM1,
E2F1, BRD2, CHERP, ENTREP3, MRPL12, IRAK1, ANKRD52, SRCAP, FBRSL1, MBD3, LRP3, HOXA11, MRPS34, PKMYT1, RNF187, PRPH, UBA1, ATAD3A, DVL1, MYBBP1A, HNRNPL, COMTD1, SETD1A, SMC1A, LMNB2,
IRF2BP1, GTF3C1, EIF4G1, RBM42, TAOK2, PRRC2B, PTMS, SF3A1, SLC25A10, DDX54, ZNF777, CILP2, PPP5C, FBL, SCAF1, GSK3A, GFER, UBA2, SNRPA, CTDNEP1, TMEM250, RPS2P5, H1-10, AKT2, CNOT3,
TFDP1, IP6K3, DUS1L, AKT1, ENTR1, SMG5, PPP1R14B, NKX2-4, TRAP1, NRARP, ZBTB12, TRRAP, FBRS, PELP1, YBX1, CAV3, PRR12, RANGAP1, FOXD1, TMEM132E, HCFC1, SLC1A5, BCOR, TRIM28, C1QBP,
EIF5A, PRPF8, NELFB, EMD, HDGF, SNAPC4, ATXN2L, SAMD4B, MDC1, ZNF664, PSKH1, HES4, HOXA1, NT5C3B, RAI1, HOXA10, AMOT, PARP1, TBC1D10B, THOP1, CENPB, CTB-50L17.10, SHMT2, RPL27, ILF3,
CLUH, B4GALT2, SEPTIN8, TOMM20, AP3D1, ERF, WIZ, SBF1, TCOF1, ATN1, TAF15, RAD23B, MEN1, SSRP1, CAPN15, PTBP1, CHD3, ZNF580, KDELR1, DVL3, SAPCD2, UBQLN4, POLR2A, ZNF106, WDR5,
ASNSP4, RPS17, PRELID1, HNRNPAB, KIF7, CLN6, NOC2L, HUWE1, SIX1, PRPF18, TOMM40, SPINDOC, BTBD2, REXO4, PRCC, HSPBP1, CCDC86, SRRM2, GEMIN4, SZRD1, LRFN1, NOP14, SLC7A1, INCENP, PHB2,
HMG20B, VARS1, SCML1, RPS4X, DHX37, GIPC1, NT5DC2, ATF4, RBBP7, GPS1, EIF3B, LRRC59, CCDC106, INTS1, PIP5K1A, PSMD8, MLLT1, POM121, SYMPK, POLE, SNRNP70, AHCY, ADCK2, PSMD3, PA2G4,
NPAS1, OR10AD1, SLC2A4RG, ESPL1, SUPT6H, ISOC2, DAZAP1, UPF1, ICMT, POLR2E, MRPL4, RPUSD1, GFM2, UBE3C, MLST8, KPNB1, FZD9, ZNF358, SRRT, RPL4, INPPL1, ACIN1, LARP1, PKN3, UBE2SP2,
FOXM1, CDC42EP1, SLC4A2, CDKN2C, FUS, KMT2B, SETD7, TMUB1, RP11-425L10.1, TTLL12, NKX2-5, MRPS12, AL589743.1, RRS1, GCN1, BAG6, RAVER1, ESR1, UBALD1, SMARCD2, APH1A, TMEM201, SCRIB, CSNK1G2, FAM50A
